Set: Autosomal recessive cerebellar ataxia-epilepsy-intellectual disability syndrome due to RUBCN deficiency ORPHA:404499
Species: Homo sapiens
Database: Enrichr library Orphanet Augmented 2021
Set type: genes associated with a disease
Resource: http://www.orphadata.org/

Genes (101):
- ACAP1 (ArfGAP with coiled-coil, ankyrin repeat and PH domains 1)
- AGAP2 (ArfGAP with GTPase domain, ankyrin repeat and PH domain 2)
- AKNA (AT-hook transcription factor)
- ANKRD13D (ankyrin repeat domain 13D)
- ANKRD44 (ankyrin repeat domain 44)
- ARHGAP30 (Rho GTPase activating protein 30)
- ARHGAP9 (Rho GTPase activating protein 9)
- BICRAL (BICRA like chromatin remodeling complex associated protein)
- C2CD2L (C2CD2 like)
- C3orf62 (chromosome 3 open reading frame 62)
- CARINH (colitis associated IRF1 antisense regulator of intestinal homeostasis)
- CCDC88B (coiled-coil and HOOK domain protein 88B)
- CD22 (CD22 molecule)
- CD37 (CD37 molecule)
- CD84 (CD84 molecule)
- CIITA (class II major histocompatibility complex transactivator)
- CLEC16A (C-type lectin domain containing 16A)
- CLEC17A (C-type lectin domain containing 17A)
- CLEC2D (C-type lectin domain family 2 member D)
- CNR2 (cannabinoid receptor 2)
- CORO1A (coronin 1A)
- CTC1 (CST telomere replication complex component 1)
- CYTH1 (cytohesin 1)
- CYTH4 (cytohesin 4)
- DENND4B (DENN domain containing 4B)
- EZH1 (enhancer of zeste 1 polycomb repressive complex 2 subunit)
- FCHO1 (FCH and mu domain containing endocytic adaptor 1)
- FCHSD2 (FCH and double SH3 domains 2)
- FGD2 (FYVE, RhoGEF and PH domain containing 2)
- FMNL1 (formin like 1)
- FNBP1 (formin binding protein 1)
- GATAD2B (GATA zinc finger domain containing 2B)
- GIT2 (GIT ArfGAP 2)
- GPR132 (G protein-coupled receptor 132)
- HIVEP3 (HIVEP zinc finger 3)
- IKZF3 (IKAROS family zinc finger 3)
- IL10RA (interleukin 10 receptor subunit alpha)
- IL12RB1 (interleukin 12 receptor subunit beta 1)
- IL16 (interleukin 16)
- IL21R (interleukin 21 receptor)
- ITGAL (integrin subunit alpha L)
- ITSN2 (intersectin 2)
- JAK3 (Janus kinase 3)
- KCNA3 (potassium voltage-gated channel subfamily A member 3)
- KCNAB2 (potassium voltage-gated channel subfamily A regulatory beta subunit 2)
- LAT2 (linker for activation of T cells family member 2)
- LILRB1 (leukocyte immunoglobulin like receptor B1)
- LY9 (lymphocyte antigen 9)
- MAP4K2 (mitogen-activated protein kinase kinase kinase kinase 2)
- MARF1 (meiosis regulator and mRNA stability factor 1)
- MAST3 (microtubule associated serine/threonine kinase 3)
- MIDEAS (mitotic deacetylase associated SANT domain protein)
- MOB3A (MOB kinase activator 3A)
- MX2 (MX dynamin like GTPase 2)
- MYO1G (myosin IG)
- NCF1 (neutrophil cytosolic factor 1)
- NCKAP1L (NCK associated protein 1 like)
- NIBAN3 (niban apoptosis regulator 3)
- NLRC3 (NLR family CARD domain containing 3)
- P2RX7 (purinergic receptor P2X 7)
- P2RY10 (P2Y receptor family member 10)
- PARP15 (poly(ADP-ribose) polymerase family member 15)
- PIP4K2A (phosphatidylinositol-5-phosphate 4-kinase type 2 alpha)
- PLEKHM1 (pleckstrin homology and RUN domain containing M1)
- PLEKHM1P1 (pleckstrin homology and RUN domain containing M1 pseudogene 1)
- POU2F2 (POU class 2 homeobox 2)
- PPM1K (protein phosphatase, Mg2+/Mn2+ dependent 1K)
- PRDM2 (PR/SET domain 2)
- PTK2B (protein tyrosine kinase 2 beta)
- RASA4CP (RAS p21 protein activator 4C, pseudogene)
- RASAL3 (RAS protein activator like 3)
- RASSF5 (Ras association domain family member 5)
- RUBCN (rubicon autophagy regulator)
- SASH3 (SAM and SH3 domain containing 3)
- SCIMP (SLP adaptor and CSK interacting membrane protein)
- SEMA4D (semaphorin 4D)
- SEPTIN1 (septin 1)
- SFI1 (SFI1 centrin binding protein)
- SIDT1 (SID1 transmembrane family member 1)
- SIGLEC10 (sialic acid binding Ig like lectin 10)
- SIK3 (SIK family kinase 3)
- SLAMF6 (SLAM family member 6)
- SMAP2 (small ArfGAP2)
- SNX20 (sorting nexin 20)
- SNX29 (sorting nexin 29)
- SP140 (SP140 nuclear body protein)
- SSH2 (slingshot protein phosphatase 2)
- STK10 (serine/threonine kinase 10)
- STK4 (serine/threonine kinase 4)
- SUSD6 (sushi domain containing 6)
- SYNRG (synergin gamma)
- TAGAP (T cell activation RhoGTPase activating protein)
- TAOK3 (TAO kinase 3)
- TESPA1 (thymocyte expressed, positive selection associated 1)
- TLR10 (toll like receptor 10)
- TRAF3IP3 (TRAF3 interacting protein 3)
- USP4 (ubiquitin specific peptidase 4)
- WAS (WASP actin nucleation promoting factor)
- WHAMM (WASP homolog associated with actin, golgi membranes and microtubules)
- ZBP1 (Z-DNA binding protein 1)
- ZC3H12D (zinc finger CCCH-type containing 12D)
